# PMC6330361-mmc3.xlsx-Th0 Vs Thp Unique Up At 72h-Proteins Detected As Differentially Expressed Between Th0 And Thp And Up-Regulated In Th0 When Compared To Thp At 72H Not Detected In 24H

Organism: Homo sapiens
Source: Enrichr library Rummagene signatures
Set type: gene sets mined from supplementary tables of open-access papers
Resource: https://rummagene.com/

Labelled up (765):
AACS, AAGAB, AASDHPPT, ABCB8, ABCE1, ABHD11, ACAA1, ACAT2, ACSL1, ACSS2, ACY1, ADI1, AFTPH, AGFG2, AHCTF1, AHCY, AHR, AIMP1, AIMP2, ALDOA, ANAPC10, ANKRD52, ANKZF1, ANXA3, AP1S1,
AP3M2, APOBEC3B, APOBEC3D, APOBEC3F, APOBEC3G, APOBEC3H, APOD, APTX, ARF6, ARFGAP2, ARFIP2, ARL2, ARL3, ASCC1, ASF1A, ASF1B, ATL2, ATP2C1, ATP6V0D1, ATPAF1, ATRIP, B4GALT1, BAG4, BAZ1B, BCKDK,
BIRC6, BST2, BUB1B, BUD13, C1D, C1QBP, CAMK1, CAMSAP1, CANX, CARS1, CBS, CC2D1A, CCDC117, CCDC25, CCDC51, CCDC61, CCL20, CCNB1, CCT3, CCT4, CCT5, CCT6A, CCT6B, CCT7, CCT8,
CD2BP2, CD55, CD63, CD81, CD9, CDC16, CDC23, CDC45, CDK1, CDK12, CDK6, CDK9, CDYL, CENPM, CEP250, CEP43, CEP55, CERS6, CERT1, CETN3, CHAF1A, CHCHD1, CHCHD4, CHMP5, CHUK,
CIAO1, CIAO2B, CIP2A, CIT, CKAP5, CLEC16A, CLK3, CLPP, CMC2, CNP, COA4, COMMD4, COPS7A, COPZ1, COQ8B, CORO1B, CORO1C, COX15, CPM, CPOX, CPSF3, CROCC, CSE1L, CSNK2B, CTDP1,
CTH, CTNNA1, CTR9, CTU2, CYB5R4, DAGLB, DAPP1, DBN1, DCAF8, DCP1B, DCTD, DDB1, DDB2, DDX19A, DDX39A, DDX41, DEGS1, DHX16, DHX29, DHX57, DIP2B, DLGAP5, DNAJA2, DNASE2, DNTTIP1,
DPAGT1, DPH5, DRG1, DTYMK, DUS2, DUSP12, DYNLT1, EAPP, EARS2, EBP, EEF1E1, EEF2K, EHD4, EIF2AK2, EIF2B1, EIF2B3, EIF2B4, EIF2B5, EIF2D, EIF2S2, EIF3A, EIF3B, EIF3D, EIF3G, EIF3H,
EIF3I, EIF3J, EIF3K, EIF3L, EIF3M, EIF4E, EIF4ENIF1, EIF4H, EIF5, ELL, ELOB, ELOC, ELP1, ELP2, ELP3, ELP4, EMC2, EMC4, EMC8, EMD, EPB41L2, ERG28, ERLIN1, ERO1A, ETV6,
EXD2, EXOSC10, EXOSC2, EXOSC3, EXOSC4, EXOSC5, EXOSC6, EXOSC7, EZR, FAF2, FAH, FAM111A, FAM50A, FAM91A1, FANCD2, FCF1, FDPS, FEN1, FHL3, FKBP8, FOXRED1, FRA10AC1, FTSJ1, FUT8, FXR1,
FXR2, GAN, GATB, GCN1, GEMIN2, GEMIN8, GINS4, GIPC1, GLRX3, GLT8D1, GMDS, GMPS, GNA11, GNB4, GNE, GNG10, GNG5, GNG5B, GNPAT, GNPDA1, GOLGA5, GOLPH3, GOT1, GPAT4, GPKOW,
GSDME, GSTCD, GTF2F1, GTF2F2, GTF2H1, GTF3C4, HACL1, HACL2, HAUS3, HAUS4, HAUS5, HAUS6, HAUS7, HAUS8, HBS1L, HCCS, HDAC2, HEATR3, HEATR6, HIRIP3, HMMR, HNRNPAB, HNRNPLL, HSD17B12, HSD17B4,
HSPA4, HTRA2, HYPK, IER3IP1, IFIH1, IFITM2, IFITM3, IFRD2, IKBIP, IMPDH1, INCENP, INPP1, INPP4B, IPO9, ITGB1, ITGB7, ITM2B, JPT1, KARS1, KATNA1, KCMF1, KDELR1, KDSR, KIF11, KIF1B,
KIF21B, KIF22, KIF23, KIF2A, KIF2C, KIF3A, KIF5B, KIFBP, KIFC1, KIN, KLC1, KPNA4, KPNB1, KTI12, LACTB2, LAMTOR1, LAMTOR4, LAMTOR5, LAP3, LARP7, LARS2, LCMT2, LDHA, LGALS3, LIMA1,
LRRC40, LRSAM1, LSS, LTN1, LUZP1, LYRM7, MAGED2, MALT1, MAP3K20, MAP4, MAT2B, MBD3, MED30, MEMO1, MEPCE, METTL13, MGME1, MGST2, MIB1, MIF4GD, MKRN3, MMAB, MMS19, MNAT1, MNDA,
MOSPD2, MOV10, MPST, MRPL16, MRPL2, MRPL21, MRPL23, MRPL28, MRPL30, MRPL33, MRPL38, MRPL40, MRPL46, MRPL51, MRPL58, MRPS10, MRPS11, MRPS12, MRPS18A, MRPS21, MRPS30, MSH2, MSTO1, MTF2, MTHFD1,
MTR, MX1, MX2, MYG1, MYH10, NAA20, NAA30, NAA35, NAPG, NASP, NCAPG, NCAPG2, NCAPH, NDC1, NDC80, NDUFAF1, NEDD1, NEMF, NR2C2AP, NSRP1, NSUN2, NT5DC1, NUDCD1, NUDCD3, NUDT1,
NUDT9, NUP107, NUP155, NUP160, NUP37, NUP42, NUP43, NUP54, NUP58, NUP62, NUSAP1, NVL, OCIAD1, ODR4, OFD1, OLA1, ORC2, ORC3, ORC5, OSBPL3, P4HB, PAIP2, PALLD, PAPOLG, PAPSS1,
PARL, PARP14, PARP9, PASK, PAXIP1, PBK, PCBP2, PCF11, PCID2, PCK2, PCM1, PDCD5, PDF, PDLIM7, PEA15, PEX11B, PEX16, PEX19, PEX3, PFDN1, PFDN2, PFDN4, PFDN5, PFDN6, PGAM1,
PGAM4, PGD, PGM3, PGP, PGRMC1, PHAX, PHB1, PHYHD1, PIH1D1, PKM, PLAA, PLS3, PLSCR1, PMS1, PMVK, POLD3, POLR1D, PPFIA1, PPID, PPIL4, PPM1G, PPP1R14B, PPP2R2A, PPP2R5C, PPP4R3B,
PPP5C, PPP6R3, PRDX1, PREB, PRMT5, PRPF3, PRPS2, PRRC2A, PRXL2A, PSAP, PSMC1, PSMC2, PSMC3, PSMC4, PSMC5, PSMC6, PSMD1, PSMD11, PSMD12, PSMD13, PSMD14, PSMD2, PSMD3, PSMD4, PSMD6,
PSMD7, PSMD8, PSME3IP1, PSMG4, PSPH, PTGES3, PTPMT1, PTPN1, PTPN2, PTPRF, PUS3, PYCR3, PYGL, PYHIN1, QPCTL, R3HDM1, RAB18, RAB1A, RAB27A, RAB33A, RAB39B, RAB3GAP1, RAB3GAP2, RAB5A, RAB7A,
RAB8A, RABGGTA, RACGAP1, RACK1, RALBP1, RAN, RANBP1, RANGRF, RBBP7, RBM17, RBM27, RBMS1, RCC1, RCC1L, RDH10, RDH11, RER1, REXO2, RFC1, RFC2, RFC3, RFC5, RHOC, RMDN1, RNF114,
RNF126, RNF181, RNF25, RNF40, RPAP1, RPL11, RPL12, RPL18A, RPL21, RPL22, RPL23, RPL24, RPL27A, RPL29, RPL30, RPL36A, RPL36AL, RPL4, RPL5, RPL7A, RPL8, RPLP1, RPLP2, RPP30, RPS10,
RPS11, RPS14, RPS15, RPS18, RPS2, RPS29, RPS7, RPS8, RPUSD2, RPUSD3, RRAS2, RTN4, RUNX3, RWDD4, SAP30, SATB1, SBDS, SCP2, SEC24A, SEC61A1, SENP3, SEPTIN8, SERPINH1, SETD3, SFXN1,
SGTA, SHCBP1, SHMT1, SIRT1, SIRT6, SLAMF6, SLC16A7, SLC25A22, SLC33A1, SLC38A2, SLC4A1AP, SMS, SNX5, SNX9, SORD, SP140, SP140L, SPAG5, SPAG9, SPC24, SPG7, SPOCK2, SPTLC2, SREK1IP1, SRGAP2,
SRP19, SRP54, SSBP4, SSR4, SSRP1, STAT1, STAT3, STAU2, STIP1, STK3, STMN2, STX12, STX18, SUGP2, SUGT1, SUPT16H, SURF4, SYAP1, SYVN1, TACO1, TAMM41, TANGO2, TARBP2, TBC1D4, TBCE,
TBK1, TCAF2, TCAF2C, TCP1, TEP1, TEX264, THG1L, THOP1, THUMPD3, TIGAR, TIMELESS, TIMM17B, TLK1, TLN2, TMA16, TMCO1, TMEM14B, TMEM14C, TMEM14DP, TMEM14EP, TMEM167A, TMEM41A, TMF1, TMUB1, TNIP1,
TNPO1, TOMM7, TOMM70, TOP2A, TOP3A, TPD52, TPX2, TRABD, TRAFD1, TRIP10, TRIP13, TRMT2A, TRUB1, TSEN15, TTC1, TTC33, TTC5, TTC9C, TTLL12, TUBB, TUBB3, TUBB4B, TUBB6, TUBGCP2, TUT1,
TUT7, TXN, TXN2, TXNL1, TYMP, U2SURP, UAP1, UBA5, UBE2E1, UBE2K, UBE2L6, UBE2M, UBE2Q1, UBE3A, UBE3C, UBE4A, UBFD1, UBL4A, UBR2, UBR7, UBXN4, UCHL5, UFSP2, UGDH, UMPS,
UNC119, UPF3B, UQCC6, URM1, UROD, USP14, USP9Y, VAPB, VARS1, VBP1, VDAC1, VPS37A, VRK1, WAC, WBP2, WBP4, WDR11, WDR26, WDR77, WRAP53, XPNPEP1, XPO6, XPOT, XRCC4, YARS1,
YARS2, YWHAH, YWHAQ, ZC3H15, ZC3H7B, ZC3HAV1L, ZCCHC8, ZDHHC13, ZFAND6, ZFC3H1, ZFPL1, ZFR, ZNF280C, ZNF281, ZW10

Study: PMC6330361
